microRNA set: phospholipase C activity (GO:0004629)
Species: Homo sapiens
Database: miEAA, GO Annotations indirect mature

microRNAs (257):
hsa-let-7a-5p, hsa-let-7b-5p, hsa-let-7c-5p, hsa-let-7d-5p, hsa-let-7e-5p, hsa-let-7f-5p, hsa-let-7g-5p, hsa-let-7i-5p, hsa-miR-1-3p, hsa-miR-103a-2-5p, hsa-miR-1200, hsa-miR-1224-3p, hsa-miR-1236-3p, hsa-miR-1245b-5p, hsa-miR-1249-3p, hsa-miR-1249-5p, hsa-miR-1273h-5p, hsa-miR-1288-5p, hsa-miR-1294, hsa-miR-1298-5p, hsa-miR-130b-5p, hsa-miR-140-3p, hsa-miR-145-3p, hsa-miR-146a-3p, hsa-miR-148a-3p,
hsa-miR-149-3p, hsa-miR-155-3p, hsa-miR-181b-2-3p, hsa-miR-181b-3p, hsa-miR-1827, hsa-miR-186-3p, hsa-miR-188-5p, hsa-miR-18a-3p, hsa-miR-1913, hsa-miR-1914-3p, hsa-miR-192-5p, hsa-miR-197-3p, hsa-miR-200b-3p, hsa-miR-200c-3p, hsa-miR-202-3p, hsa-miR-204-5p, hsa-miR-211-5p, hsa-miR-215-5p, hsa-miR-217-5p, hsa-miR-223-5p, hsa-miR-24-3p, hsa-miR-2467-5p, hsa-miR-26b-5p, hsa-miR-297, hsa-miR-298,
hsa-miR-301a-5p, hsa-miR-301b-5p, hsa-miR-302b-5p, hsa-miR-302c-5p, hsa-miR-302d-5p, hsa-miR-3064-3p, hsa-miR-30b-3p, hsa-miR-30c-5p, hsa-miR-3126-5p, hsa-miR-3134, hsa-miR-3142, hsa-miR-3143, hsa-miR-3149, hsa-miR-3158-5p, hsa-miR-3179, hsa-miR-3180-5p, hsa-miR-3188, hsa-miR-3192-5p, hsa-miR-3194-5p, hsa-miR-3202, hsa-miR-324-3p, hsa-miR-328-3p, hsa-miR-330-5p, hsa-miR-335-3p, hsa-miR-335-5p,
hsa-miR-342-5p, hsa-miR-34a-5p, hsa-miR-34b-3p, hsa-miR-3606-3p, hsa-miR-361-5p, hsa-miR-3611, hsa-miR-3614-5p, hsa-miR-3616-5p, hsa-miR-3672, hsa-miR-3674, hsa-miR-3685, hsa-miR-3689a-3p, hsa-miR-3689b-3p, hsa-miR-3689c, hsa-miR-3689d, hsa-miR-369-3p, hsa-miR-3692-3p, hsa-miR-371a-3p, hsa-miR-374a-3p, hsa-miR-377-5p, hsa-miR-383-5p, hsa-miR-384, hsa-miR-3921, hsa-miR-3929, hsa-miR-3975,
hsa-miR-412-3p, hsa-miR-423-5p, hsa-miR-425-3p, hsa-miR-4269, hsa-miR-4272, hsa-miR-4273, hsa-miR-4277, hsa-miR-429, hsa-miR-4307, hsa-miR-4324, hsa-miR-4325, hsa-miR-4328, hsa-miR-4418, hsa-miR-4420, hsa-miR-4438, hsa-miR-4452, hsa-miR-4458, hsa-miR-4476, hsa-miR-4478, hsa-miR-4480, hsa-miR-4493, hsa-miR-4500, hsa-miR-4502, hsa-miR-4534, hsa-miR-4635,
hsa-miR-4649-3p, hsa-miR-4651, hsa-miR-4653-3p, hsa-miR-4653-5p, hsa-miR-4659a-3p, hsa-miR-4659b-3p, hsa-miR-4664-5p, hsa-miR-4676-5p, hsa-miR-4680-3p, hsa-miR-4693-3p, hsa-miR-4703-3p, hsa-miR-4709-3p, hsa-miR-4710, hsa-miR-4714-3p, hsa-miR-4717-3p, hsa-miR-4722-5p, hsa-miR-4727-5p, hsa-miR-4728-5p, hsa-miR-4735-5p, hsa-miR-4753-3p, hsa-miR-4762-5p, hsa-miR-4768-3p, hsa-miR-4768-5p, hsa-miR-4769-3p, hsa-miR-4775,
hsa-miR-4778-3p, hsa-miR-4789-3p, hsa-miR-4795-5p, hsa-miR-4802-3p, hsa-miR-483-3p, hsa-miR-485-5p, hsa-miR-490-3p, hsa-miR-494-3p, hsa-miR-5000-5p, hsa-miR-501-3p, hsa-miR-502-3p, hsa-miR-504-5p, hsa-miR-509-3-5p, hsa-miR-509-5p, hsa-miR-5094, hsa-miR-511-3p, hsa-miR-513a-3p, hsa-miR-513c-3p, hsa-miR-516b-5p, hsa-miR-520a-5p, hsa-miR-520d-5p, hsa-miR-524-5p, hsa-miR-525-5p, hsa-miR-542-3p, hsa-miR-544b,
hsa-miR-552-5p, hsa-miR-5582-5p, hsa-miR-5589-3p, hsa-miR-567, hsa-miR-5683, hsa-miR-5692a, hsa-miR-573, hsa-miR-575, hsa-miR-584-3p, hsa-miR-599, hsa-miR-603, hsa-miR-605-3p, hsa-miR-6077, hsa-miR-608, hsa-miR-6086, hsa-miR-6126, hsa-miR-6134, hsa-miR-6500-3p, hsa-miR-665, hsa-miR-670-3p, hsa-miR-6715b-5p, hsa-miR-6717-5p, hsa-miR-6726-3p, hsa-miR-6728-3p, hsa-miR-6732-3p,
hsa-miR-6737-5p, hsa-miR-6746-5p, hsa-miR-6747-5p, hsa-miR-6768-5p, hsa-miR-6771-5p, hsa-miR-6777-5p, hsa-miR-6779-5p, hsa-miR-6780a-5p, hsa-miR-6785-5p, hsa-miR-6797-5p, hsa-miR-6799-5p, hsa-miR-6807-3p, hsa-miR-6807-5p, hsa-miR-6808-5p, hsa-miR-6809-3p, hsa-miR-6812-5p, hsa-miR-6817-3p, hsa-miR-6817-5p, hsa-miR-6819-5p, hsa-miR-6832-3p, hsa-miR-6833-3p, hsa-miR-6844, hsa-miR-6851-5p, hsa-miR-6858-3p, hsa-miR-6864-3p,
hsa-miR-6866-3p, hsa-miR-6867-5p, hsa-miR-6873-3p, hsa-miR-6875-3p, hsa-miR-6875-5p, hsa-miR-6876-5p, hsa-miR-6880-5p, hsa-miR-6883-5p, hsa-miR-6884-5p, hsa-miR-6885-3p, hsa-miR-6890-5p, hsa-miR-6893-5p, hsa-miR-6894-5p, hsa-miR-7-5p, hsa-miR-7106-5p, hsa-miR-7110-3p, hsa-miR-7154-3p, hsa-miR-7160-5p, hsa-miR-744-3p, hsa-miR-765, hsa-miR-766-5p, hsa-miR-7847-3p, hsa-miR-7851-3p, hsa-miR-8053, hsa-miR-8065,
hsa-miR-8082, hsa-miR-8084, hsa-miR-8485, hsa-miR-9-5p, hsa-miR-92a-3p, hsa-miR-940, hsa-miR-98-5p
